# normal tRNA guanosine 7-methylation

Organism: Schizosaccharomyces pombe
Source: PomBase single-locus phenotype annotations

A cellular process phenotype observed in the vegetative growth phase of the life cycle in which the posttranscriptional methylation of a guanosine residue in a tRNA molecule to form 7-methylguanosine is normal (i.e. indistinguishable from wild type).

Genes whose perturbation gives this phenotype (1):
- trm732 (tRNA methylation protein): trm732delta (deletion, cell growth assay) PMID:25404562

Identifier: FYPO:0007019
Synonyms: normal tRNA 7-methylguanosine formation; normal tRNA guanosine 7-methylation during vegetative growth; normal tRNA m7G formation
Parent terms: is a normal tRNA methylation
